Organism: Homo sapiens
Source: Gene Ontology annotations
Aspect: cellular component
Evidence codes: NAS non-traceable author statement

Genes annotated directly (1):
- MYBPC3 (myosin binding protein C3): located in, NAS PMID:15166115

GO term: C zone
A region of the A band in which myosin-binding protein C is located and that can be seen by electron microscopy. This is a functional zone that also includes myosin.
Identifier: GO:0014705
Parent terms: is a cellular anatomical structure; part of A band
